GO term: prenyltransferase activity
Species: Danio rerio
Database: Gene Ontology annotations
Description: Catalysis of the transfer of a prenyl group from one compound (donor) to another (acceptor).
Identifier: GO:0004659
Parent terms: is a transferase activity, transferring alkyl or aryl (other than methyl) groups
Child terms with annotated genes: protein prenyltransferase activity (2); 4-hydroxybenzoate polyprenyltransferase activity (1); protoheme IX farnesyltransferase activity (1); squalene synthase [NAD(P)H] activity (1); prenyl diphosphate synthase activity (2); menadiol geranylgeranyltransferase activity (1)
Aspect: molecular function
Evidence codes: IBA biological aspect of ancestor; IDA direct assay; IEA electronic annotation; IMP mutant phenotype

Genes annotated directly (4):
- ggps1 (geranylgeranyl diphosphate synthase 1): enables, IEA
- cox10 (cytochrome c oxidase assembly factor heme A:farnesyltransferase COX10): enables, IEA
- rabggta (Rab geranylgeranyltransferase subunit alpha): enables, IEA
- ubiad1 (UbiA prenyltransferase domain containing 1): enables, IDA PMID:23374346; IMP PMID:24177291; IEA; IBA

Further genes annotated to more specific terms (3):
- fdft1 (farnesyl-diphosphate farnesyltransferase 1)
- ptar1 (protein prenyltransferase alpha subunit repeat containing 1)
- nus1 (NUS1 dehydrodolichyl diphosphate synthase subunit)
